Organism: Rattus norvegicus
Source: miEAA, GO Annotations indirect mature

microRNAs (10):
- rno-miR-30b-5p
- rno-miR-30a-5p
- rno-miR-15b-5p
- rno-miR-1-3p
- rno-miR-34a-5p
- rno-miR-29a-3p
- rno-miR-181a-5p
- rno-miR-16-5p
- rno-miR-21-5p
- rno-miR-30c-5p

microRNA set: response to UV-B (GO:0010224)
